Dendritic Cell, human - Heart
Homo sapiens, Enrichr library HuBMAP ASCTplusB augmented 2022

Set type: marker genes of a cell type
Resource: https://hubmapconsortium.github.io/ccf-asct-reporter/

Genes (105):
- AGT (angiotensinogen)
- AIF1 (allograft inflammatory factor 1)
- ALOX5 (arachidonate 5-lipoxygenase)
- ARHGAP30 (Rho GTPase activating protein 30)
- ARHGAP9 (Rho GTPase activating protein 9)
- ATP1A3 (ATPase Na+/K+ transporting subunit alpha 3)
- BIN2 (bridging integrator 2)
- C10orf71 (chromosome 10 open reading frame 71)
- C11orf21 (chromosome 11 open reading frame 21)
- C14orf180 (chromosome 14 open reading frame 180)
- C1QA (complement C1q A chain)
- C1QB (complement C1q B chain)
- C1QC (complement C1q C chain)
- C9orf78 (chromosome 9 open reading frame 78)
- CASQ2 (calsequestrin 2)
- CCNDBP1 (cyclin D1 binding protein 1)
- CCR1 (C-C motif chemokine receptor 1)
- CD14 (CD14 molecule)
- CD163 (CD163 molecule)
- CD300A (CD300a molecule)
- CD53 (CD53 molecule)
- CD86 (CD86 molecule)
- CLEC10A (C-type lectin domain containing 10A)
- CLIC5 (CLIC family member 5)
- CMKLR1 (chemerin chemokine-like receptor 1)
- COBL (cordon-bleu WH2 repeat protein)
- CSF1R (colony stimulating factor 1 receptor)
- CYBB (cytochrome b-245 beta chain)
- DAP3 (death associated protein 3)
- DUSP13B (dual specificity phosphatase 13B)
- DUSP26 (dual specificity phosphatase 26)
- DYNLT1 (dynein light chain Tctex-type 1)
- ELP6 (elongator acetyltransferase complex subunit 6)
- F13A1 (coagulation factor XIII A chain)
- FCGR2B (Fc gamma receptor IIb)
- FCGR3A (Fc gamma receptor IIIa)
- FGD3 (FYVE, RhoGEF and PH domain containing 3)
- FGR (FGR proto-oncogene, Src family tyrosine kinase)
- FITM1 (fat storage inducing transmembrane protein 1)
- FOLR2 (folate receptor beta)
- FPR3 (formyl peptide receptor 3)
- GNA15 (G protein subunit alpha 15)
- GTF2H5 (general transcription factor IIH subunit 5)
- HCK (HCK proto-oncogene, Src family tyrosine kinase)
- HHATL (hedgehog acyltransferase like)
- HLA-DMB (major histocompatibility complex, class II, DM beta)
- HLA-DRA (major histocompatibility complex, class II, DR alpha)
- HLA-DRB1 (major histocompatibility complex, class II, DR beta 1)
- HMGCL (3-hydroxy-3-methylglutaryl-CoA lyase)
- HSPB3 (heat shock protein family B (small) member 3)
- IKZF1 (IKAROS family zinc finger 1)
- IL10RA (interleukin 10 receptor subunit alpha)
- ITGAE (integrin subunit alpha E)
- ITGAM (integrin subunit alpha M)
- ITGAX (integrin subunit alpha X)
- ITGB2 (integrin subunit beta 2)
- JAML (junction adhesion molecule like)
- KXD1 (KxDL motif containing 1)
- LCP2 (lymphocyte cytosolic protein 2)
- LILRB2 (leukocyte immunoglobulin like receptor B2)
- LY75 (lymphocyte antigen 75)
- LYZ (lysozyme)
- MAD2L1BP (MAD2L1 binding protein)
- MB (myoglobin)
- MNDA (myeloid cell nuclear differentiation antigen)
- MPEG1 (macrophage expressed 1)
- MRPS21 (mitochondrial ribosomal protein S21)
- MS4A4A (membrane spanning 4-domains A4A)
- MS4A7 (membrane spanning 4-domains A7)
- MYOM2 (myomesin 2)
- NCF4 (neutrophil cytosolic factor 4)
- NMRK2 (nicotinamide riboside kinase 2)
- PARVG (parvin gamma)
- PDCD6 (programmed cell death 6)
- PGM5 (phosphoglucomutase 5)
- PIK3AP1 (phosphoinositide-3-kinase adaptor protein 1)
- PIK3R5 (phosphoinositide-3-kinase regulatory subunit 5)
- PLEK (pleckstrin)
- PPP1R1A (protein phosphatase 1 regulatory inhibitor subunit 1A)
- PTPRC (protein tyrosine phosphatase receptor type C)
- RAMP3 (receptor activity modifying protein 3)
- RBM34 (RNA binding motif protein 34)
- RERG (RAS like estrogen regulated growth inhibitor)
- RNASE6 (ribonuclease A family member 6)
- RPS15A (ribosomal protein S15a)
- SASH3 (SAM and SH3 domain containing 3)
- SGCA (sarcoglycan alpha)
- SIGLEC1 (sialic acid binding Ig like lectin 1)
- SLA (Src like adaptor)
- SMPX (small muscle protein X-linked)
- SMUG1 (single-strand-selective monofunctional uracil-DNA glycosylase 1)
- SPI1 (Spi-1 proto-oncogene)
- SPTB (spectrin beta, erythrocytic)
- SRL (sarcalumenin)
- STYXL2 (serine/threonine/tyrosine interacting like 2)
- TCAP (titin-cap)
- TM2D2 (TM2 domain containing 2)
- TMBIM4 (transmembrane BAX inhibitor motif containing 4)
- TMEM126B (transmembrane protein 126B)
- TMEM176B (transmembrane protein 176B)
- TMEM273 (transmembrane protein 273)
- TYROBP (transmembrane immune signaling adaptor TYROBP)
- UBE2QL1 (ubiquitin conjugating enzyme E2 QL1)
- VIPR2 (vasoactive intestinal peptide receptor 2)
- VSIG4 (V-set and immunoglobulin domain containing 4)
